Organism: Candidozyma auris
Source: Gene Ontology annotations
Aspect: biological process
Evidence codes: IEA electronic annotation

Genes annotated directly: acts upstream of or within, IEA (5):
CJI97_000229, CJI97_000417, CJI97_000511, CJI97_002395, CJI97_004775

GO term: regulation of Rho protein signal transduction
Any process that modulates the frequency, rate or extent of Rho protein signal transduction.
Identifier: GO:0035023
Parent terms: is a regulation of small GTPase mediated signal transduction
Regulates: regulates Rho protein signal transduction
